# branched-chain amino acid transmembrane transporter activity

Organism: Xenopus laevis
Source: Gene Ontology annotations
Aspect: molecular function
Evidence codes: IEA electronic annotation

Enables the transfer of branched-chain amino acids from one side of a membrane to the other. Branched-chain amino acids are amino acids with a branched carbon skeleton without rings.

Genes annotated directly (2):
- slc25a44.L (solute carrier family 25 member 44 L homeolog): enables, IEA
- slc25a44.S (solute carrier family 25 member 44 S homeolog): enables, IEA

Identifier: GO:0015658
Synonyms: branched-chain aliphatic amino acid transmembrane transporter activity; branched-chain aliphatic amino acid transporter activity
Parent terms: is a carboxylic acid transmembrane transporter activity
